acetylcholine biosynthetic process
Danio rerio, Gene Ontology annotations

The chemical reactions and pathways resulting in the formation of acetylcholine, the acetic acid ester of the organic base choline.

Identifier: GO:0008292
Synonyms: acetylcholine anabolism; acetylcholine biosynthesis; acetylcholine formation; acetylcholine synthesis
Parent terms: is a acetylcholine metabolic process; is a biosynthetic process
Aspect: biological process
Evidence codes: IBA biological aspect of ancestor; IEA electronic annotation; ISS sequence or structural similarity

Genes annotated directly (4):
- chata (choline O-acetyltransferase a): involved in, IBA
- slc44a4 (solute carrier family 44 member 4): involved in, ISS
- slc5a7a (solute carrier family 5 member 7a): involved in, IEA
- slc5a7b: involved in, IBA; IEA
